decreased mast cell degranulation
Mus musculus (genes given as human orthologs), Harmonizome dataset MPO Gene-Phenotype Associations

reduction in the exocytosis of secretory granules containing preformed mediators such as histamine, serotonin, and neutral proteases by a mast cell (Mammalian Phenotype Ontology, MP_0008765)

Link: http://www.informatics.jax.org/searches/Phat.cgi?id=MP:0008765
Set type: phenotype
Association: gene-phenotype associations from phenotyping studies of knockout mice
Measurement: association by various assays depending on phenotype

Genes (17):
ADORA3 FCGR2A GAB2 KIT MILR1 MIR142 NDST2 PAK1 PLA2G3 PTGDR PTGDS PTPRC RHOH STIM1 STXBP2 TRIB3 VAMP8
